GWAS Catalog SNP-Phenotype Associations
Organism: Homo sapiens
Source: Harmonizome
SNP-phenotype association p-values curated from published GWAS

## Nicotine use
Genes: ZHX2, NEIL2, SP140L

## Suicide attempts in depression or bipolar disorder
Genes: RARRES2, PROM1, NCAM1

## Suicide attempts in bipolar disorder
Genes: TMEM132C, KIAA1549L

## Anxiety and major depressive disorder
Genes: PTPRD

## Depression and alcohol dependence
Genes: OXTR, OPA3, FAF1, SPATA13, WDR7, MICU3

## Bipolar disorder (mood-incongruent)
Genes: PRSS35, NUMB, LINC00620, MYOM3, KIF5B, INPP4A

## Caudate nucleus volume
The volume of the caudate nucleus, a brain structure implicated in many common neurological and psychiatric disorders (Experimental Factor Ontology, EFO_0004830)
Genes: WDR41, GMDS

## HIV-1 progression
Genes: PROX1-AS1

## Hypersomnia (HLA-DQB1*06:02 negative)
Genes: NCKAP5, LOC285692, PTPA

## Alcoholism (alcohol use disorder factor score)
Genes: MBNL2, ANKS1A, DCC

## AIDS progression
disease cluster belonging to disease group infection (Genetic Association Database)
Genes: HCP5, PARD3B, DGKI, LOC100506371, LOC102724297, PITX1-AS1

## White matter microstructure (global fractional anisotropy)
Genes: HTR7

## Response to diuretic therapy in hypertension
Genes: NELFCD

## Handedness in dyslexia
Genes: PCSK6

## Normalized brain volume
Genes: BICD1, FOXO3, MXI1, SVIL, KCNIP1

## White matter hyperintensity burden
Genes: TRIM65, TRIM47

## Volumetric brain MRI
Is a quantification of brain volume using magnetic resonance imaging. (Experimental Factor Ontology, EFO_0004868)
Genes: CDH4, CNTN5

## Meningioma
A central nervous system cancer that are manifested in the central nervous system and arise from the arachnoid cap cells of the arachnoid villi in the meninges. (Human Disease Ontology, DOID_3565)
Genes: MLLT10

## Parent of origin effect on language impairment (paternal)
Genes: NOP9, LOC101927284

## Endothelial function traits
disease cluster belonging to disease group cardiovascular (Genetic Association Database)
Genes: STN1

## Functional MRI
Genes: DOK5, GARRE1

## Conduct disorder
A specific developmental disorder marked by a pattern of repetitive behavior wherein the rights of others or social norms are violated. (Human Disease Ontology, DOID_12995)
Genes: C1QTNF7, ARHGAP22, NOAZFP, NBAS, CC2D2A

## Epilepsy (generalized)
Genes: LOC101927235, LOC102724556, CHRM3, MAST4, PLA2G4A

## Psychosis (atypical)
Genes: CPVL, COL21A1, TRIM9, SLC24A3, NALCN, PVT1

## Optic disc parameters
Genes: ATOH7

## Nonalcoholic fatty liver disease
A term referring to fatty replacement of the hepatic parenchyma which is not related to alcohol use. (Experimental Factor Ontology, EFO_0003095)
Genes: PNPLA3, SAMM50, PARVB, YIPF1

## Major mood disorders
Genes: PBRM1

## Alcohol consumption (transferrin glycosylation)
Genes: TF, HFE, SRPRB

## Bipolar I disorder
A bipolar disorder that is characterized by at least one manic or mixed episode. (Human Disease Ontology, DOID_14042)
Genes: C15orf32

## Facial morphology
Any measurable or observable characteristic related to the shape, structure, color or pattern of the region of the body that includes the front part of the head from the chin to the top of the forehead, where the mouth, eyes, nose, and other features are located. (Experimental Factor Ontology, EFO_0004743)
Genes: PAX3

